Organism: Dictyostelium discoideum
Source: Gene Ontology annotations
Aspect: molecular function
Evidence codes: IEA electronic annotation; ISS sequence or structural similarity

Genes annotated directly (4):
- fntA: enables, ISS; IEA
- DDB_G0269726 (hypothetical protein): enables, IEA; ISS
- rabggta: enables, IEA
- rabggtb: enables, IEA

Further genes annotated to more specific terms (1):
- DDB_G0287077 (hypothetical protein)

GO term: protein geranylgeranyltransferase activity
Catalysis of the covalent addition of a geranylgeranyl (20-carbon isoprenoid) group via thioether linkages to a cysteine residue at or near the C terminus of a protein.
Identifier: GO:0004661
Synonyms: protein-cysteine geranylgeranyltransferase activity
Parent terms: is a protein prenyltransferase activity
Child terms with annotated genes: CAAX-protein geranylgeranyltransferase activity (2); Rab geranylgeranyltransferase activity (3)
